microRNA set: GO0050663 cytokine secretion
Species: Homo sapiens
Database: miEAA, miRWalk GO mature

microRNAs (3):
hsa-miR-335-5p hsa-miR-222-3p hsa-miR-26b-5p
